# Mouse 140 L3 IT ENTm

Organism: Mus musculus
Source: Enrichr library Allen Brain Atlas 10x scRNA 2021
Set type: marker genes of a cell type
Resource: https://portal.brain-map.org/

Up-regulated or higher (25):
- Socs6 (suppressor of cytokine signaling 6)
- Pgap1 (post-GPI attachment to proteins 1)
- Klf6 (Kruppel-like transcription factor 6)
- Fbxo2 (F-box protein 2)
- Brd9 (bromodomain containing 9)
- Dgcr6 (DiGeorge syndrome critical region gene 6)
- Lztfl1 (leucine zipper transcription factor-like 1)
- Abhd6 (abhydrolase domain containing 6)
- Epha10 (Eph receptor A10)
- Map2k6 (mitogen-activated protein kinase kinase 6)
- Cux1 (cut-like homeobox 1)
- Fndc4 (fibronectin type III domain containing 4)
- Pde7b (phosphodiesterase 7B)
- Trps1 (transcriptional repressor GATA binding 1)
- Rb1 (RB transcriptional corepressor 1)
- Igfbp5 (insulin-like growth factor binding protein 5)
- Prr36 (proline rich 36)
- Glra3 (glycine receptor, alpha 3 subunit)
- Kat14 (lysine acetyltransferase 14)
- Mtfp1 (mitochondrial fission process 1)
- Acvr2a (activin receptor IIA)
- Gm20063 (predicted gene, 20063)
- Smim45 (small integral membrane protein 45)
- Ctps2 (cytidine 5'-triphosphate synthase 2)
- Lnpk (lunapark, ER junction formation factor)

Down-regulated or lower (14):
Cntn4 Cplx2 Dnm3 Eef2 Efhd2 Frmpd4 Gria1 Grid2 Lrp1b Malat1 Pcdh7 Plxna4 Slc35f1 Snca
